Structure: hindlimb digit 4 interphalangeal joint
Species: Mus musculus
Database: Alliance of Genome Resources curated wild-type expression
Identifier: EMAPA:26466
Parent terms: is a hindlimb interphalangeal joint; part of hindlimb digit 4
Aspect: anatomical structure

Genes expressed here (1):
- Chrd (chordin): (TS23, RNA in situ) PMID:10767089
